17935676-Table4
Homo sapiens, Harmonizome dataset GeneSigDB Published Gene Signatures

Study: PMID:17935676
Link: http://genesigdb.org/genesigdb/signaturedetail.jsp?signatureId=17935676-Table4
Set type: PubMedID
Association: gene-PubMedID associations by PubMedID of publication reporting gene signature
Measurement: association by data aggregation

Genes (17):
B2M BTN3A2 CAV1 CBX3 CSF1R HBG2 HDAC1 HNRNPDL LAMP1 MT3 NME6 PAFAH1B1 PFKP RPS19 SELE SPTAN1 TBXA2R
